Organism: Macaca mulatta
Source: Gene Ontology annotations
Aspect: cellular component
Evidence codes: IEA electronic annotation; ISS sequence or structural similarity

Genes annotated directly (1):
- RHBG (Rh family B glycoprotein): located in, IEA; ISS

Genes annotated directly: located in, IEA (4):
ANK1, DMTN, SPTA1, SPTB

Further genes annotated to more specific terms (1):
- SPTBN2 (spectrin beta, non-erythrocytic 2)

GO term: spectrin-associated cytoskeleton
The part of the cytoskeleton composed of spectrin, protein 4.1 and ankyrin. Spectrin-associated cytoskeleton is associated with the plasma membrane.
Identifier: GO:0014731
Parent terms: is a cytoskeleton
Child terms with annotated genes: postsynaptic spectrin-associated cytoskeleton (1)
